Organism: Schizosaccharomyces pombe
Source: PomBase single-locus phenotype annotations

Genes whose perturbation gives this phenotype (1):
- pku80 (Ku domain protein Pku80): pku80delta (deletion, gel electrophoresis) PMID:12930956

Phenotype: increased DNA recombination at telomere during vegetative growth
A cellular process phenotype observed in the vegetative growth phase of the life cycle in which the occurrence of DNA recombination is increased in telomeric regions.
Identifier: FYPO:0005405
Synonyms: increased recombination at telomere during vegetative growth
Parent terms: is a abnormal DNA recombination during vegetative growth
